positive regulation of high-density lipoprotein particle clearance
Macaca mulatta, Gene Ontology annotations

Any process that increases the rate, frequency or extent of high-density lipoprotein particle clearance. High-density lipoprotein particle clearance is the process in which a high-density lipoprotein particle is removed from the blood via receptor-mediated endocytosis and its constituent parts degraded.

Identifier: GO:0010983
Parent terms: is a regulation of high-density lipoprotein particle clearance; is a positive regulation of lipoprotein particle clearance
Regulates: positively regulates high-density lipoprotein particle clearance
Aspect: biological process
Evidence codes: IEA electronic annotation

Genes annotated directly (2):
- LIPG (lipase G, endothelial type): involved in, IEA
- TREM2 (triggering receptor expressed on myeloid cells 2): involved in, IEA
